abnormal ovary tissue architecture
Mus musculus, Mouse Genome Informatics, Mammalian Phenotype annotations of single-gene genotypes

any anomaly in the texture of the ovarian tissue

Identifier: MP:0014011
Parent terms: is a abnormal ovary morphology

Genes whose perturbation gives this phenotype (2):
- Vrk1 (vaccinia related kinase 1): Vrk1<Gt(RRR178)Byg>/Vrk1<Gt(RRR178)Byg> PMID:22741057
- Sh3pxd2a (SH3 and PX domains 2A): Sh3pxd2a<tm1b(EUCOMM)Wtsi>/Sh3pxd2a<tm1b(EUCOMM)Wtsi>
